thin myocardium compact layer
Mus musculus, Mouse Genome Informatics, Mammalian Phenotype annotations of single-gene genotypes

reduced thickness of the outer, dense layer of the myocardium

Identifier: MP:0004057
Synonyms: thin myocardial compact layer
Parent terms: is a abnormal myocardium compact layer morphology
Child terms with annotated genes: thin ventricle myocardium compact layer (20)

Genes whose perturbation gives this phenotype (28):
- Med1 (mediator complex subunit 1): Med1<tm1Rgr>/Med1<tm1Rgr> PMID:10882104
- Zfpm2 (zinc finger protein, multitype 2): Zfpm2<lil>/Zfpm2<lil> PMID:16103912; Zfpm2<tm1.1Esv>/Zfpm2<tm1.1Esv> PMID:25196150
- Ptpn11 (protein tyrosine phosphatase, non-receptor type 11): Ptpn11<tm1Bgn>/Ptpn11<tm1Bgn> PMID:15273746
- Nodal (nodal growth differentiation factor): Nodal<TgR(MPSVNeo)413.dRob>/Nodal<tm6Rob> PMID:15454269
- Smarcd3 (SWI/SNF related BAF chromatin remodeling complex subunit D3): Smarcd3<tm1.2Bbr>/Smarcd3<tm1.2Bbr> PMID:29183906
- Calr (calreticulin): Calr<tm1Mlk>/Calr<tm1Mlk> PMID:10085286
- Hexim1 (hexamethylene bis-acetamide inducible 1): Hexim1<Gt(XB322)Byg>/Hexim1<Gt(XB322)Byg> PMID:18079413
- Arid3a (AT-rich interaction domain 3A): Arid3a<tm1Pwt>/Arid3a<tm1Pwt> PMID:21199920
- Mycn (Mycn proto-oncogene, bHLH transcription factor): Mycn<tm1Jrt>/Mycn<tm1Par> PMID:8287798
- Ywhae (tyrosine 3-monooxygenase/tryptophan 5-monooxygenase activation protein, epsilon polypeptide): Ywhae<tm1Awb>/Ywhae<tm1Awb> PMID:23071090
- Ncoa6 (nuclear receptor coactivator 6): Ncoa6<tm1.1Jkr>/Ncoa6<tm1.1Jkr> PMID:12446700
- Calcrl (calcitonin receptor-like): Calcrl<tm1Kmca>/Calcrl<tm1Kmca> PMID:16537897
- Ssr2 (signal sequence receptor, beta): Ssr2<tm1b(EUCOMM)Wtsi>/Ssr2<tm1b(EUCOMM)Wtsi>
- Myl2 (myosin, light polypeptide 2, regulatory, cardiac, slow): Myl2<tm1(Hand1)Tana>/Myl2<+> PMID:15143159
- Map3k7 (mitogen-activated protein kinase kinase kinase 7): Map3k7<Gt(XB444)Byg>/Map3k7<Gt(XB444)Byg> PMID:16556914
- Arid2 (AT-rich interaction domain 2): Arid2<tm1a(EUCOMM)Wtsi>/Arid2<tm1a(EUCOMM)Wtsi> PMID:25299188
- Sptan1 (spectrin alpha, non-erythrocytic 1): Sptan1<Gt(RRQ171)Byg>/Sptan1<Gt(RRQ171)Byg> PMID:22159418
- Grk2 (G protein-coupled receptor kinase 2): Grk2<tm1Mca>/Grk2<tm1Mca> PMID:8917529
- Fes (Fes proto-oncogene, tyrosine kinase): Fes<tm2Mcs>/Fes<+> PMID:11977979
- Adgrg6 (adhesion G protein-coupled receptor G6): Adgrg6<em2Jlp>/Adgrg6<em2Jlp> PMID:34767447
- Slc39a8 (solute carrier family 39 (metal ion transporter), member 8): Slc39a8<tm1.2Mrl>/Slc39a8<tm1.2Mrl> PMID:29337306
- Chd4 (chromodomain helicase DNA binding protein 4): Chd4<em1Flc>/Chd4<em1Flc> PMID:37254794
- Hopx (HOP homeobox): Hopx<tm1.1Joe>/Hopx<tm1.1Joe> PMID:12297045
- Jmjd6 (jumonji domain containing 6): Jmjd6<tm1Gbf>/Jmjd6<tm1Gbf> PMID:15615595
- Brd2 (bromodomain containing 2): Brd2<em1(IMPC)Wtsi>/Brd2<em1(IMPC)Wtsi>
- Hhex (hematopoietically expressed homeobox): Hhex<tm1Cwb>/Hhex<tm1Cwb> PMID:15459110
- Atp11a (ATPase, class VI, type 11A): Atp11a<tm1a(KOMP)Wtsi>/Atp11a<tm1a(KOMP)Wtsi>
- Gja1 (gap junction protein, alpha 1): Gja1<W45X>/Gja1<W45X> PMID:15548583

Further genes annotated to more specific terms (17):
- Mapk11 (mitogen-activated protein kinase 11)
- Vegfa (vascular endothelial growth factor A)
- Atp2a2 (ATPase, Ca++ transporting, cardiac muscle, slow twitch 2)
- Srsf5 (serine and arginine-rich splicing factor 5)
- Flrt2 (fibronectin leucine rich transmembrane protein 2)
- Ep300 (E1A binding protein p300)
- Shroom3 (shroom family member 3)
- Foxp1 (forkhead box P1)
- Sptbn1 (spectrin beta, non-erythrocytic 1)
- Rbpms (RNA binding protein gene with multiple splicing)
- Nprl3 (nitrogen permease regulator-like 3)
- Egln1 (egl-9 family hypoxia-inducible factor 1)
- Gata4 (GATA binding protein 4)
- Vcam1 (vascular cell adhesion molecule 1)
- Crebbp (CREB binding protein)
- Pparg (peroxisome proliferator activated receptor gamma)
- Fgfr2 (fibroblast growth factor receptor 2)
